GO term: microfibril assembly
Species: Sus scrofa
Database: Gene Ontology annotations
Description: The aggregation, arrangement and bonding together of microfibril.
Identifier: GO:0160054
Parent terms: is a cellular component assembly; is a supramolecular fiber organization
Aspect: biological process
Evidence codes: IEA electronic annotation

Genes annotated directly (1):
- THSD4 (thrombospondin type 1 domain containing 4): involved in, IEA
